microRNA set: TECR
Species: Homo sapiens
Database: miEAA, NPInter mature

microRNAs (26):
- hsa-miR-139-3p
- hsa-miR-1226-3p
- hsa-miR-378e
- hsa-miR-22-3p
- hsa-miR-378a-5p
- hsa-miR-6088
- hsa-miR-3180-3p
- hsa-miR-665
- hsa-miR-378d
- hsa-miR-224-5p
- hsa-miR-1250-5p
- hsa-miR-3529-5p
- hsa-miR-636
- hsa-miR-223-3p
- hsa-miR-604
- hsa-miR-4253
- hsa-miR-744-3p
- hsa-miR-378c
- hsa-miR-1909-3p
- hsa-miR-874-3p
- hsa-miR-3196
- hsa-miR-422a
- hsa-miR-196b-3p
- hsa-miR-379-3p
- hsa-miR-335-3p
- hsa-miR-615-3p
